Relations of Saccharomyces cerevisiae NUP85 in curated interaction databases, through Pathway Commons

NUP85 interacts with BMS1 (IntAct) [PMID 10684247]; CCR4 (BioGRID) [PMID 29158339]; CTR9 (IntAct) [PMID 10684247]; ESS1 (IntAct) [PMID 21179020]; GLE1 (IntAct) [PMID 10684247]; HAS1 (IntAct) [PMID 10684247]; KRR1 (IntAct) [PMID 10684247]; NAB2 (BioGRID) [PMID 20823268]; NDC1 (IntAct) [PMID 10684247]; NMD3 (BioGRID) [PMID 17347149]; NOC4 (IntAct) [PMID 10684247]; NOP14 (IntAct) [PMID 10684247]; NOP16 (IntAct) [PMID 10684247]; NSA2 (IntAct) [PMID 10684247]; NUP133 (IntAct/BioGRID) [PMID 10684247, 11564755, 15741174, 18046405, 19503077, 25139911]; NUP188 (IntAct) [PMID 10684247]; OLA1 (IntAct) [PMID 10684247]; PNO1 (IntAct) [PMID 10684247]; RPL27A (IntAct) [PMID 16429126]; SEC13 (IntAct/BioGRID) [PMID 10747086, 11805826, 15741174, 16429126, 18046405, 19111661 and 4 more]; SNU13 (IntAct) [PMID 10684247].
NUP85 is in a complex with GLE1 (IntAct) [PMID 11574060, 14681455, 17440484, 29539637]; NDC1 (IntAct) [PMID 11574060, 14681455, 17440484, 29539637]; NUP133 (IntAct) [PMID 11574060, 14681455, 17440484, 29539637]; NUP188 (IntAct) [PMID 11574060, 14681455, 17440484, 29539637].